# ZNF543 (zinc finger protein 543)

Organism: Homo sapiens
Source: ChEA3, ARCHS4 co-expression library
Content: the 300 genes whose expression follows the factor's most closely across public RNA-seq samples

Co-expressed genes (300):
GRK4, MSANTD1, SLC1A6, SRGAP3, RGS12, ZNF814, ZNF969P, HTT, ZNF713, CRPPA, FCSK, SWSAP1, WTIP, ZBTB8B, ZNF774, TCF23, FAM221A, HAUS8, NYAP2, MTHFD2P1, RPS6KA5, RANBP17, ATXN7L3, PMS1, GNB1,
MINK1, NUCB1, CHMP4B, ZNF850, RGPD5, ARF3, OR7D2, MYLK3, IZUMO2, ZNF793, NXNL2, U2AF2, TLE5, SPATA6L, AP4S1, AASDHPPT, BAG6, MOGS, RAB5C, NELFB, ZNF891, APH1A, HDGF, CTDNEP1, SDF4,
GPR137C, ISY1-RAB43, CA5A, NPFFR1, MGAT4B, ACBD7, NFE2L1, PRKACA, KIR3DX1, DRAXIN, PRKCSH, GNB2, MORN3, LRRC57, RAB1B, TIGD1, GANAB, HNRNPUL2, PBX2, AKT1, ZNF8, CCDC122, GRINA, ZNF829, OLA1P3,
TMEM105, PKD1L2, SZRD1, INPPL1, TMEM266, GTF2IP7, FOXL2NB, HCAR1, LASP1, MEIOC, MPV17L, PLA2G4C, ZNF716, MMS22L, EFCAB6, EIF4E, NACC1, PRPF19, UPF1, GLB1L3, ZNF674, PCDHA4, ZNF665, LHFPL5, MOGAT3,
CFAP69, TRAF7, SH3BP5L, EFCAB3, IL10RB, TMEM259, PPP5D1P, ZNF556, ADGRD2, PPP1R12C, ACOXL, WDR1, MMP16, SNRNP70, MRPS17P1, TSLIG3C, PCDHA9, DNAJC5, PTPA, GNAI2, LAMP1, HYKK, RAB35, GALR1, CATSPERG,
ZBTB8A, ZNF568, TOR1AIP2, ASPA, ZNF483, ZNF562, ZBTB3, MLLT1, AKR1B15, CIC, HTN1, F2RL3, SMAD2, PCDHGA6, CSNK1A1, MCF2L2, ZNF506, FAM228B, MYO15A, EYS, FAM227A, TRIM73, LRRD1, FER1L5, TFE3,
ATN1, POU5F2, ZNF382, ZNF19, TLCD2, PPP1R9B, XPNPEP3, ZNF70, ZNF626, ZNF431, ZNF99, FBXL18, OTUD6A, GTF2IRD2, LCLAT1, PATE4, ZNF280D, NOS1, ARHGDIA, ZNF442, MRLN, ZNF619, KIF6, TMEM213, NCMAP,
HNRNPUL2-BSCL2, TAOK2, STPG1, ZNF667, CYP27C1, COX18, SLC14A2, HNRNPUL1, ZNF675, PCBD2, P4HB, INF2, TAF8, ZMIZ2, GSTO2, FLII, SHQ1, PDCD6IPP2, GABPB2, CENPB, LDHAL6CP, MRPL42, CCDC169, RER1, RNFT2,
ASB3, PPP6R1, GSK3A, POLN, NMNAT1, YKT6, SLC36A2, DYNLL2, CDC42BPB, MYH9, ZNF264, SART1, MAP7D1, CDKL5, SKA1, CNKSR3, NPAP1, CSNK1G2, CAPN1, ZNF286B, SLC22A25, ATP1A1, ATP6V0C, ZNF471, ZNF557,
ASB18, STMND1, FAM168B, NUGGC, FGF13, CCDC150, TSPAN10, ZNF383, GLYR1, SCAF1, DNAJB2, LIN7C, BTBD2, INTS1, SLC60A2, ACADVL, CCDC90B, PROSER3, AFG2A, GPR107, CATIP, KCNV1, TMEM236, TMC2, PSPN,
PCDHGA8, LYRM7, SEPTIN9, TRAPPC2, LINC02210, ZDHHC8, ZDHHC15, RPS6P20, PRRC2A, RPS6KA4, FAM120A, TMEM212, ERF, PNPLA6, LSM14B, MTFMT, HTRA4, KCTD19, PIP5K1C, PLXNB2, TLN1, ZNF486, DMC1, CTH, BCAS4,
TCAF2, ABHD17A, PDE4C, PDZD7, TLK1, CANT1, NOP9, ANAPC2, SLC35A3, PLEKHM2, CNOT12, PTPN23, ZNF587, HNRNPL, P2RX5-TAX1BP3, OGFR, PRR19, ZFAND3, TPD52L2, RO60, MAPK1IP1L, TKT, RHBG, SLC52A1, STRN4
